Transcription factor: GATAD2A (GATA zinc finger domain containing 2A)
Species: Homo sapiens
Database: ChEA3 tissue library, retina
Content: genes co-expressed with the factor in samples of this tissue

Co-expressed genes (300):
CDR2L, RAB8A, HCFC1, REXO1, SIRPA, UPF1, BRD4, TMEM248, SIPA1L3, KHSRP, NKX3-1, RNF126, DAZAP1, LRRC59, NFIC, PPP6R1, PNPO, SBF1, FLII, SEC16A, RAPGEF1, PKN1, IQGAP1, PSMD11, WIZ,
CSK, ZDHHC3, MAP3K10, GNA11, TMEM54, SCAF1, VARS1, LARP1, MYO1C, CBX6, CHAC1, SLC7A1, LASP1, STK11, ANKRD40, ZNF865, ZNF598, SEC61A1, TICAM1, MYPOP, EIF4G1, ARAP2, TRPS1, LARP4B, DIAPH1,
HDLBP, DPP9, ABHD12, NFKBIB, ATL3, RAB11FIP5, NFATC2, AP3D1, ETF1, GARS1, ZNF213, CANT1, SLC39A14, FOXK2, CALU, CAPZB, SNAI3, CLTC, MED26, ARF1, RUBCN, ZC3H4, PIK3CB, DUSP14, FLNC,
CD2AP, TOMM40, LGALS2, STAU1, UBE3C, PPP1R9B, NOMO1, FOSL2, WDR1, SLC25A1P5, P4HB, LITAF, DOCK5, LETM1, PSMD3, MCOLN1, LONP1, TRABD, MAP7D1, C19orf47, MEX3D, ARHGEF2, SAMD4A, DDA1, SESN2,
CHMP4C, ANKRD30BL, NF2, NCLN, ANKRD11, CGB7, PIEZO1, MAPKAPK2, TPM3, P2RY2, LAMP1, MYADM, OSBP, DVL1, RAB22A, ELF4, TFE3, PDXK, JOSD1, TMEM259, C1QL4, EMC6, UBE2J2, SSR3, ATG9A,
RAPH1, CASKIN2, ADRA1B, KPNA6, ZBTB7B, FURIN, RASSF3, MYBBP1A, PDXDC1, SP5, SIX2, SRXN1, OAZ1, ZBTB7A, RRP7A, RNF10, CBARP, ADM, RB1, MLF2, ME1, LSM12, PSMD2, ZNF703, CLDN9,
CHP1, MSX1, TUBG1, HS3ST3A1, GREP1, PVR, RRAGC, KXD1, FASN, PCNX3, GUCD1, CLUH, ULBP3, DAG1, IFNLR1, MBOAT7, IRAK1, EPN1, MAP2K7, VPS4B, ADAT3, UBQLN4P1, VASP, PLEKHM2, AC079781.5,
CCNE1, PDGFB, SP6, CHERP, HUWE1, TMED7-TICAM2, SLC16A13, SLC25A43, SERINC3, SAMD4B, CALR, CLTCL1, PABPC1, TMBIM1, EHD4, ARHGDIA, CAMTA2, ARHGEF18, SH2D5, TRAPPC10, GSPT1, SEL1L, CDC42EP1, SETD1A, PSMC4,
PTP4A2, LRRC8A, FBXW4P1, GRWD1, NPLOC4, JUND, GAS2L1, SHKBP1, ANXA3, EPOR, SLC35F2, STX11, XPO6, ADM2, ELAC2, GPAT3, LUZP1, KMT5A, PALLD, AP2A1, PXDC1, EIF5A, IL5, MLEC, SAMD1,
ZDHHC7, GNB2, MAP1S, FBXW5, NDEL1, UBE2M, COLGALT1, INTS1, PRR12, AC255361.1, VRK2, MAPKAP1, COTL1, FAM120A, HLA-A, CEBPA, CLIP1, PLBD2, ARHGAP35, PRMT2IP, GTF3C1, ATXN2L, PLEC, GRB2, MAP2K3,
CSNK1D, PSMD12, KRT80, RAB29, TYK2, TIMM22, MAP2K1, PRPF31, NIPA2, MED15, SOAT1, VAMP3, MIEF1, CCDC137, RAVER1, BAG3, GNG12, LONRF3, ANKRD52, RAD23A, RRAS, UBALD1, EIF3A, STRN4, MAP2K2,
RGL3, SNAP29, C17orf67, UHMK1, KRT34, PPP1R13L, FGF21, FAHD1, STAT1, EPG5, ZC3H18, NOMO3, SLC38A12, DUX4L26, CUL4A, IFNA20P, BCL9L, CIZ1, ACTN1, ERC1, PICALM, DOLPP1, BARX1, UBE2S, PFN1
